# Chronic Lung Allograft Dysfunction

Organism: Homo sapiens
Source: Rat Genome Database disease ontology annotations
Evidence codes: IAGP association of genotype and phenotype; ISO sequence orthology

Chronic and progressive loss of function in a transplanted lung. It involves a persistent decline in FEV1 (Forced expiratory volume in 1 second) of more than 20%, independent of the type of pulmonary function defect.

Genes annotated directly (2):
- EPAS1 (endothelial PAS domain protein 1): ISO PMID:22305384
- GLCCI1 (glucocorticoid induced 1): disease progression, IAGP PMID:30229311

Identifier: DOID:9007461
Synonyms: CLAD
Parent terms: is a Chronic Allograft Dysfunction; is a Lung Reperfusion Injury
